# myositis

Organism: Homo sapiens
Source: Rat Genome Database disease ontology annotations
Evidence codes: EXP inferred from experiment; IAGP association of genotype and phenotype; IEP expression pattern

A myopathy characterized by muscle inflammation.

Genes annotated directly (13):
- FCGR3A (Fc gamma receptor IIIa): susceptibility, IAGP PMID:19493236
- HGF (hepatocyte growth factor): disease progression, IEP PMID:8952317
- HLA-DQA1 (major histocompatibility complex, class II, DQ alpha 1): IAGP PMID:17586554 | susceptibility, IAGP PMID:16609350; IAGP PMID:8814062; IAGP PMID:9550481
- HLA-DQB1 (major histocompatibility complex, class II, DQ beta 1): IAGP PMID:17586554
- HLA-DRB1 (major histocompatibility complex, class II, DR beta 1): IAGP PMID:16609350; IAGP PMID:17586554; IAGP PMID:21125283
- IGHG1 (immunoglobulin heavy constant gamma 1 (G1m marker)): EXP from CTD PMID:18821675
- IGHG2 (immunoglobulin heavy constant gamma 2 (G2m marker)): EXP from CTD PMID:18821675
- IGKC (immunoglobulin kappa constant): EXP from CTD PMID:18821675
- IL18 (interleukin 18): treatment, IEP PMID:16968394
- IL1RN (interleukin 1 receptor antagonist): EXP from CTD PMID:10886238; IEP PMID:18251582
- SRSF1 (serine and arginine rich splicing factor 1): IEP PMID:16574722
- TARS1 (threonyl-tRNA synthetase 1): EXP from CTD PMID:23425968
- TNF (tumor necrosis factor): IEP PMID:10399751

Further genes annotated to more specific terms (73):
TNFRSF1A, SOD2, CD40, COMT, SLIT2, IL4, MYHAS, MFN2, MYH2, IL1A, GSTM1, CAT, ANGPTL2, TLR4, TLR2, HNRNPA1, PSMB8, OTULIN, DAG1, TARDBP, GNE, CSNK1A1, CLU, MBL2, HNRNPA2B1,
HAVCR2, SQSTM1, DOCK11, TNFRSF1B, MMP9, C2, IL1B, IFNG, C9, CYP27B1, IL6, SERPINA1, ELN, CAPN3, CD40LG, TLR9, FMOD, CFB, CCR2, VDR, CX3CL1, CD99L2, CCN2, PMS1, MMP1,
HNF1B, FAS, PTPN22, LTA, STAT4, TUBG1, ROBO1, EGF, LRP5, HLA-B, C3, CD36, ANXA11, CCL2, BMP4, IKBKG, THBD, ACVR1, DSC2, TNFRSF13B, POSTN, VCP, MUC5B

Identifier: DOID:633
Synonyms: focal myositides; Focal Myositis; Idiopathic Inflammatory Myopathies; Idiopathic Inflammatory Myopathy; Idiopathic Inflammatory Myositis; Infectious Myositides
Parent terms: is a myopathy; is a Inflammation
Child terms with annotated genes: antisynthetase syndrome (2); polymyositis (46); inclusion body myositis (21); fibromyalgia (18); myositis ossificans (2); Familial Idiopathic Inflammatory Myopathy (2); tendinitis (7)
